positive regulation of dna-dependent dna replication
Homo sapiens, Harmonizome dataset GO Biological Process Annotations

Any process that activates or increases the frequency, rate or extent of DNA-dependent DNA replication. (Gene Ontology, GO_2000105)

Link: http://amigo.geneontology.org/amigo/term/GO:2000105
Set type: biological process
Association: gene-biological process associations from curated gene annotations
Measurement: association by literature curation

Genes (12):
- ATRX (ATRX chromatin remodeler)
- BMP4 (bone morphogenetic protein 4)
- BMP5 (bone morphogenetic protein 5)
- BMP6 (bone morphogenetic protein 6)
- CDC7 (cell division cycle 7)
- CDK2 (cyclin dependent kinase 2)
- DBF4B (DBF4B-CDC7 kinase regulatory subunit)
- E2F7 (E2F transcription factor 7)
- E2F8 (E2F transcription factor 8)
- INO80 (INO80 complex ATPase subunit)
- STOML2 (stomatin like 2)
- WIZ (WIZ zinc finger)
